Compound: Tetra-hydro-isoquinoline derivative 4
Species: Homo sapiens
Database: Probes & Drugs

Targets (4):
- MAOA (monoamine oxidase A): cellular pActivity 5.47
- BCHE (butyrylcholinesterase): biochemical pActivity 5.92
- ACHE (acetylcholinesterase (Yt blood group)): biochemical pActivity 5.03
- MAOB (monoamine oxidase B): cellular pActivity 5.36
